# chylomicron retention disease

Organism: Homo sapiens
Source: Alliance of Genome Resources disease annotations
Evidence codes: IAGP association of genotype and phenotype; IEA electronic annotation

A lipid metabolism disorder characterized by malnutrition, failure to thrive, growth failure, vitamin E deficiency and the absence of chylomicrons and apolipoprotein B48 post-prandially. It has an autosomal recessive inheritance pattern and has material basis in mutations in the SAR1B gene on chromosome 5q31.1.

Associated genes (3):
- PITPNA (phosphatidylinositol transfer protein alpha): implicated via orthology, IEA based on Pitpna (Mmu)
- SAR1A (secretion associated Ras related GTPase 1A): implicated via orthology, IEA based on SAR1 (Sce)
- SAR1B (secretion associated Ras related GTPase 1B): implicated via orthology, IEA based on SAR1 (Sce), Sar1b (Mmu), sar1b (Dre) | implicated, IAGP

Identifier: DOID:0060357
Synonyms: ANDD; Anderson disease; Anderson syndrome; CMRD; hypobetalipoproteinemia with accumulation of apolipoprotein B-like protein in intestinal cells; lipid transport defect of intestine
Parent terms: is a hypobetalipoproteinemia; is a Malabsorption Syndromes
